inosine catabolic process
Sus scrofa, Gene Ontology annotations

The chemical reactions and pathways resulting in the breakdown of inosine, hypoxanthine riboside, a nucleoside found free but not in combination in nucleic acids except in the anticodons of some tRNAs.

Identifier: GO:0006148
Synonyms: inosine breakdown; inosine catabolism; inosine degradation
Parent terms: is a inosine metabolic process; is a purine ribonucleoside catabolic process
Aspect: biological process
Evidence codes: IEA electronic annotation

Genes annotated directly (2):
- URAD (ureidoimidazoline (2-oxo-4-hydroxy-4-carboxy-5-) decarboxylase): involved in, IEA
- XDH (xanthine dehydrogenase): involved in, IEA
